# GOBP_REGULATION_OF_ACYL_COA_BIOSYNTHETIC_PROCESS

Organism: Mus musculus
Source: MSigDB 2026.2.Mm, GO biological process

regulation of acyl-CoA biosynthetic process

Members (11):
- Bckdk (branched chain ketoacid dehydrogenase kinase)
- Pdk1 (pyruvate dehydrogenase kinase, isoenzyme 1)
- Pdk2 (pyruvate dehydrogenase kinase, isoenzyme 2)
- Pdk3 (pyruvate dehydrogenase kinase, isoenzyme 3)
- Pdk4 (pyruvate dehydrogenase kinase, isoenzyme 4)
- Pdp1 (pyruvate dehydrogenase phosphatase catalytic subunit 1)
- Pdpr (pyruvate dehydrogenase phosphatase regulatory subunit)
- Pgk1 (phosphoglycerate kinase 1)
- Sirt4 (sirtuin 4)
- Snca (synuclein, alpha)
- Tpk1 (thiamine pyrophosphokinase)

Exact source: GO:0050812
